Cell type: Endoderm cells, Embryos
Species: Mus musculus
Database: singleCellBase
Subtypes: Definitive endoderm; Embryonic visceral endoderm; Extra-embryonic visceral endoderm (exve); Parietal endoderm; Pharyngeal endoderm; Primitive endoderm cells; Thyroid and thymus; Lung endoderm cells; Liver endoderm cells; Pancreas endoderm cells; Small intestine; Posterior gut tube
Papers: A single-cell molecular map of Mouse gastrulation and early organogenesis | The emergent landscape of the Mouse gut endoderm at single-cell resolution
Tissue: Embryos

Markers, PMID 30787436 (1):
Cer1

Markers, PMID 30959515 (2):
- Lefty1 (left right determination factor 1)
- Lhx1 (LIM homeobox protein 1)

Markers, PMID 30787436 (2):
- Tfap2c (transcription factor AP-2, gamma)
- Ttr (transthyretin)

Markers, PMID 30959515 (2):
- Apln (apelin)
- Msx1 (msh homeobox 1)

Markers, PMID 30787436 (3):
Sparc, Plat, Lamb1

Markers, PMID 30959515 (5):
Pdgfra, Sparc, Plat, Bmp2, Lamb1

Markers, PMID 30787436 (2):
Isl1, Tcf21

Markers, PMID 30959515 (1):
Gata6

Markers, PMID 30959515 (15):
- Hnf4a (hepatic nuclear factor 4, alpha)
- Foxa2 (forkhead box A2)
- Hhex (hematopoietically expressed homeobox)
- Foxa1 (forkhead box A1)
- Cdkn2a (cyclin dependent kinase inhibitor 2A)
- Otx2 (orthodenticle homeobox 2)
- Afp (alpha fetoprotein)
- Rhox5 (reproductive homeobox 5)
- Xlr3a (X-linked lymphocyte-regulated 3A)
- Eomes (eomesodermin)
- Lefty1 (left right determination factor 1)
- Nkx2-1 (NK2 homeobox 1)
- Trap1a (tumor rejection antigen P1A)
- Plau (plasminogen activator, urokinase)
- Ttr (transthyretin)

Markers, PMID 30959515 (15):
- Afp (alpha fetoprotein)
- Cdkn2a (cyclin dependent kinase inhibitor 2A)
- Eomes (eomesodermin)
- Foxa1 (forkhead box A1)
- Foxa2 (forkhead box A2)
- Hhex (hematopoietically expressed homeobox)
- Hnf4a (hepatic nuclear factor 4, alpha)
- Irx1 (Iroquois homeobox 1)
- Lefty1 (left right determination factor 1)
- Otx2 (orthodenticle homeobox 2)
- Plau (plasminogen activator, urokinase)
- Rhox5 (reproductive homeobox 5)
- Trap1a (tumor rejection antigen P1A)
- Ttr (transthyretin)
- Xlr3a (X-linked lymphocyte-regulated 3A)

Markers, PMID 30959515 (15):
Afp Cdkn2a Eomes Foxa1 Foxa2 Hhex Hnf4a Lefty1 Otx2 Plau Ppy Rhox5 Trap1a Ttr Xlr3a

Markers, PMID 30959515 (15):
- Afp (alpha fetoprotein)
- Cdkn2a (cyclin dependent kinase inhibitor 2A)
- Eomes (eomesodermin)
- Foxa1 (forkhead box A1)
- Foxa2 (forkhead box A2)
- Hhex (hematopoietically expressed homeobox)
- Hnf4a (hepatic nuclear factor 4, alpha)
- Lefty1 (left right determination factor 1)
- Otx2 (orthodenticle homeobox 2)
- Pdx1 (pancreatic and duodenal homeobox 1)
- Plau (plasminogen activator, urokinase)
- Rhox5 (reproductive homeobox 5)
- Trap1a (tumor rejection antigen P1A)
- Ttr (transthyretin)
- Xlr3a (X-linked lymphocyte-regulated 3A)

Markers, PMID 30959515 (15):
Cdkn2a, Rhox5, Foxa1, Trap1a, Eomes, Otx2, Lefty1, Xlr3a, Ttr, Hnf4a, Foxa2, Fabp1, Plau, Afp, Hhex

Markers, PMID 30959515 (15):
- Afp (alpha fetoprotein)
- Cdkn2a (cyclin dependent kinase inhibitor 2A)
- Eomes (eomesodermin)
- Foxa1 (forkhead box A1)
- Foxa2 (forkhead box A2)
- Hhex (hematopoietically expressed homeobox)
- Hnf4a (hepatic nuclear factor 4, alpha)
- Hoxb9 (homeobox B9)
- Lefty1 (left right determination factor 1)
- Otx2 (orthodenticle homeobox 2)
- Plau (plasminogen activator, urokinase)
- Rhox5 (reproductive homeobox 5)
- Trap1a (tumor rejection antigen P1A)
- Ttr (transthyretin)
- Xlr3a (X-linked lymphocyte-regulated 3A)
